# complement component C3b binding (GO:0001851)

Organism: Mus musculus
Source: miEAA, GO Annotations indirect mature

microRNAs (5):
mmu-miR-207, mmu-miR-342-3p, mmu-miR-343, mmu-miR-3473c, mmu-miR-377-3p
